GO term: heparan sulfate 2-sulfotransferase activity
Species: Bos taurus
Database: Gene Ontology annotations
Description: Catalysis of the reaction: 3'-phosphoadenosine 5'-phosphosulfate + heparan sulfate = adenosine 3',5'-bisphosphate + heparan sulfate 2-O-sulfate; results in 2-O-sulfation of iduronic acid residues in heparan sulfate.
Identifier: GO:0004394
Synonyms: heparan sulfate 2-O-sulfotransferase activity; heparan-sulfate 2-O-sulphotransferase activity
Parent terms: is a heparan sulfate sulfotransferase activity
Aspect: molecular function
Evidence codes: IBA biological aspect of ancestor; IEA electronic annotation

Genes annotated directly (1):
- HS2ST1 (heparan sulfate 2-O-sulfotransferase 1): enables, IBA; IEA
